autophagosome assembly
Danio rerio, ZFIN single-gene phenotypes, by affected structure or process

The formation of a double membrane-bounded structure, the autophagosome, that occurs when a specialized membrane sac, called the isolation membrane, starts to enclose a portion of the cytoplasm.

Identifier: GO:0000045
Synonyms: autophagic vacuole assembly; autophagosome biosynthesis; autophagosome formation
Parent terms: is a organelle assembly; is a autophagosome organization
Aspect: biological process

Genes whose perturbation gives this phenotype (2):
- atg5 (ATG5 autophagy related 5 homolog (S. cerevisiae)): (disrupted) AB + MO4-atg5 ZDB-PUB-140321-6
- atg7 (ATG7 autophagy related 7 homolog (S. cerevisiae)): (disrupted) AB + MO1-atg7 ZDB-PUB-140321-6
